Natural killer cell, Kidney, Renal Cell Carcinoma
Mus musculus, CellMarker 2.0

Cell Ontology: CL:0000623
Papers: Progressive immune dysfunction with advancing disease stage in renal cell carcinoma. Cancer cell 2021 (PMID 33711273)
Tissue: Kidney
Condition: Renal Cell Carcinoma

Marker genes (2):
- NCAR1: experiment (PMID 33711273)
- Ncam1 (neural cell adhesion molecule 1): experiment (PMID 33711273)
